ZNF384 (zinc finger protein 384) (part 1 of 4)
Homo sapiens, GTRD 20.06

Method: at least one ChIP-seq meta-cluster of the factor in the promoter, -1000 to +100 bp from the transcription start site

Bound genes (10786):
A2ML1, A4GALT, AAAS, AACS, AAGAB, AAR2, AARS1, AARS2, AARSD1, AASS, AATBC, ABAT, ABCA1, ABCA15P, ABCA17P, ABCA3, ABCA5, ABCA6, ABCB10, ABCB6, ABCB9, ABCC1, ABCC10, ABCC2, ABCC4,
ABCC5, ABCC5-AS1, ABCC8, ABCD1, ABCD4, ABCF3, ABCG5, ABHD10, ABHD11, ABHD12, ABHD14A, ABHD16A, ABHD17C, ABHD18, ABHD3, ABHD5, ABI1, ABI2, ABI3BP, ABLIM1, ABR, ABRAXAS1, ABRAXAS1P1, ABRAXAS2, ABT1,
ABTB1, ABTB3, AC001226.1, AC002044.1, AC002128.2, AC002398.1, AC002401.4, AC002428.2, AC002558.2, AC002563.1, AC003084.1, AC003102.1, AC003685.1, AC003991.1, AC004076.2, AC004217.1, AC004233.1, AC004233.2, AC004253.1, AC004381.1, AC004471.1, AC004477.2, AC004551.1, AC004584.1, AC004702.1,
AC004803.1, AC004839.2, AC004895.1, AC004908.2, AC005013.1, AC005046.1, AC005086.2, AC005180.2, AC005224.2, AC005277.2, AC005323.1, AC005330.1, AC005332.3, AC005332.6, AC005339.1, AC005342.1, AC005523.1, AC005523.2, AC005537.1, AC005592.1, AC005597.1, AC005625.1, AC005632.5, AC005692.2, AC005696.2,
AC005726.3, AC005899.8, AC005906.2, AC005908.2, AC005921.2, AC005944.1, AC005954.1, AC005962.1, AC006148.1, AC006159.2, AC006441.1, AC006450.2, AC006460.1, AC006960.2, AC007014.1, AC007014.2, AC007038.2, AC007114.2, AC007216.3, AC007308.1, AC007496.2, AC007527.2, AC007563.2, AC007620.2, AC007637.1,
AC007878.1, AC007907.1, AC007998.4, AC008026.3, AC008147.1, AC008250.2, AC008395.1, AC008438.2, AC008440.3, AC008443.4, AC008494.2, AC008507.2, AC008522.1, AC008537.2, AC008549.2, AC008572.1, AC008592.2, AC008632.1, AC008655.2, AC008676.1, AC008687.2, AC008737.1, AC008738.3, AC008738.6, AC008764.2,
AC008906.2, AC009088.2, AC009133.2, AC009154.2, AC009163.7, AC009269.4, AC009387.1, AC009403.2, AC009509.4, AC009522.1, AC009831.1, AC009961.1, AC010273.3, AC010280.1, AC010307.3, AC010319.3, AC010319.4, AC010319.5, AC010327.5, AC010336.6, AC010422.2, AC010422.4, AC010445.1, AC010463.2, AC010503.1,
AC010503.2, AC010531.3, AC010542.4, AC010547.2, AC010551.2, AC010618.2, AC010761.1, AC010761.2, AC010761.5, AC010834.1, AC010857.1, AC010883.1, AC010907.2, AC010969.2, AC010976.1, AC010998.2, AC011005.4, AC011284.1, AC011462.3, AC011468.1, AC011472.3, AC011472.4, AC011481.1, AC011491.2, AC011491.3,
AC011509.1, AC011524.2, AC011591.1, AC011933.4, AC012055.1, AC012213.4, AC012309.2, AC012313.9, AC012358.3, AC012451.1, AC012485.1, AC012508.2, AC012615.1, AC012615.5, AC012640.3, AC012645.4, AC013553.3, AC015674.1, AC015802.3, AC015813.1, AC015818.2, AC015878.2, AC015911.9, AC015961.2, AC016526.4,
AC016542.1, AC016598.1, AC016722.3, AC016831.1, AC016993.1, AC017002.1, AC017083.2, AC017104.3, AC018362.2, AC018521.3, AC018557.2, AC018638.7, AC018809.1, AC018809.2, AC018946.1, AC019209.1, AC019209.2, AC019209.3, AC020611.2, AC020891.3, AC020908.2, AC020908.3, AC020909.3, AC020911.1, AC020913.3,
AC020915.1, AC020917.2, AC020931.1, AC020934.2, AC020978.3, AC020978.7, AC021016.3, AC021188.1, AC022098.2, AC022146.2, AC022211.3, AC022511.1, AC022537.1, AC022558.3, AC022778.1, AC023034.2, AC023421.2, AC023510.1, AC023632.5, AC023830.3, AC023906.2, AC024075.2, AC024257.1, AC024270.2, AC024337.2,
AC024451.4, AC024475.1, AC024579.1, AC024909.1, AC025048.1, AC025162.2, AC025171.5, AC025259.1, AC025437.4, AC025576.2, AC025887.1, AC026191.1, AC026356.2, AC026401.1, AC026462.4, AC026471.4, AC026765.2, AC026782.1, AC026785.3, AC026786.2, AC026803.1, AC026803.2, AC026992.1, AC027088.2, AC027541.1,
AC027601.3, AC027702.1, AC027801.1, AC034102.4, AC034223.1, AC036214.2, AC037441.2, AC037459.2, AC037459.3, AC037487.1, AC040169.3, AC040170.1, AC044840.1, AC044849.1, AC046143.2, AC051619.7, AC055720.2, AC060765.1, AC060766.6, AC060809.1, AC064805.1, AC067747.1, AC067817.2, AC068025.2, AC068057.1,
AC068397.1, AC068672.3, AC068759.1, AC068790.2, AC068790.4, AC068831.6, AC069079.1, AC069213.1, AC069366.2, AC069503.1, AC073283.2, AC073316.1, AC073333.1, AC073389.1, AC073508.3, AC073517.1, AC073657.1, AC073842.2, AC073864.1, AC073896.4, AC073957.1, AC074138.1, AC074286.1, AC078778.1, AC078883.2,
AC078929.1, AC078962.3, AC079054.1, AC079193.2, AC079226.2, AC079305.1, AC079313.2, AC079315.1, AC079336.1, AC079447.1, AC079600.3, AC079684.1, AC080013.3, AC080075.1, AC082651.4, AC084018.1, AC084398.2, AC084781.1, AC084809.1, AC084819.1, AC084824.4, AC084824.5, AC084871.1, AC084876.1, AC087190.2,
AC087222.1, AC087276.3, AC087286.1, AC087289.4, AC087301.1, AC087477.4, AC087477.5, AC087612.1, AC087742.1, AC087863.2, AC090023.2, AC090186.1, AC090220.1, AC090229.1, AC090236.2, AC090360.1, AC090425.3, AC090527.3, AC090617.3, AC090630.1, AC090774.2, AC090912.1, AC091045.1, AC091133.3, AC091153.4,
AC091167.5, AC091180.3, AC091180.4, AC091180.5, AC091185.1, AC091212.1, AC091271.1, AC091769.2, AC091979.2, AC092067.1, AC092068.2, AC092112.1, AC092127.1, AC092171.4, AC092296.4, AC092431.1, AC092611.3, AC092720.1, AC092794.2, AC092807.3, AC092813.2, AC092818.1, AC093010.3, AC093157.2, AC093484.4,
AC093503.1, AC093668.2, AC093821.1, AC093904.1, AC096540.1, AC097382.1, AC097478.2, AC097518.1, AC099314.1, AC099508.2, AC099550.1, AC099677.4, AC099811.1, AC100778.2, AC100810.3, AC100830.3, AC100872.2, AC103591.3, AC103702.1, AC103724.3, AC103808.5, AC103843.1, AC103876.1, AC104170.2, AC104506.1,
AC104534.1, AC104662.2, AC104777.1, AC104794.5, AC104831.1, AC104984.2, AC105020.2, AC105020.5, AC105137.2, AC105206.1, AC105275.1, AC105339.3, AC106037.2, AC106791.2, AC106822.1, AC107982.2, AC108449.2, AC108673.3, AC108727.1, AC109597.2, AC109992.2, AC110011.1, AC110792.2, AC110921.1, AC111149.2,
AC112512.1, AC112693.3, AC113133.1, AC113143.1, AC114401.1, AC114956.3, AC115102.1, AC115989.1, AC116348.1, AC116366.1, AC116913.1, AC117386.1, AC117473.1, AC117503.1, AC118344.1, AC118553.1, AC118754.2, AC121338.2, AC123768.2, AC124067.2, AC124067.4, AC124944.1, AC125494.1, AC125494.3, AC125603.1,
AC125611.3, AC125613.1, AC126763.1, AC126773.6, AC127024.2, AC127024.3, AC127024.4, AC129492.2, AC130324.2, AC131159.1, AC131238.1, AC132938.2, AC134407.1, AC135012.2, AC135178.4, AC136443.3, AC136469.1, AC136475.3, AC136475.9, AC138331.1, AC138811.1, AC139887.4, AC142472.1, AC145285.2, AC145285.3,
AC145423.2, AC232271.1, AC233992.3, AC239868.3, AC242426.2, AC242426.3, AC243571.2, AC243773.1, AC243967.3, AC245014.3, AC245052.1, AC245100.6, AC245748.3, ACAA2, ACACA, ACACB, ACAD10, ACAD11, ACADL, ACADSB, ACAP1, ACBD3, ACBD4, ACCS, ACE2,
ACE2-DT, ACER3, ACIN1, ACLY, ACOD1, ACOT1, ACOT2, ACOT9, ACOX1, ACOX2, ACP3, ACP4, ACP6, ACP7, ACSBG2, ACSF3, ACSL5, ACSL6, ACSM3, ACSM6, ACSS2, ACTB, ACTBP14, ACTG1, ACTG1P25,
ACTL11P, ACTL6A, ACTMAP, ACTN1, ACTN1-DT, ACTR10, ACTR1B, ACVR2A, ACVRL1, ACY1, AD001527.1, ADA, ADA2, ADAM10, ADAM11, ADAM12, ADAM15, ADAM17, ADAM19, ADAM2, ADAM22, ADAM32, ADAM33, ADAM8, ADAM9,
ADAMTS16-DT, ADAMTS3, ADAMTS4, ADAMTS6, ADAMTS7P4, ADAMTSL1, ADAMTSL4, ADAP1, ADAP2, ADAR, ADARB1, ADARB2, ADAT1, ADAT2, ADCY3, ADCY6, ADCY7, ADCY9, ADD1, ADD3, ADD3-AS1, ADGRA2, ADGRE1, ADGRE2, ADGRE5,
ADGRG6, ADGRL1, ADGRL2, ADGRL3, ADGRV1, ADH5P3, ADI1, ADK, ADNP, ADORA2A, ADPGK-AS1, ADPRM, ADPRS, ADRA1A, ADRA1D, ADRB3, ADSL, ADSS2, ADTRP, AEN, AF001548.2, AF131215.4, AF131215.6, AF181450.1, AF287957.1,
AFAP1, AFF4, AFF4-DT, AFG1L, AFG2B, AFM, AFP, AGAP11, AGBL1, AGBL2, AGBL3, AGER, AGFG1, AGFG2, AGL, AGO1, AGO2, AGO3, AGPAT1, AGPAT3, AGPAT4, AGPAT5, AGXT, AHCTF1, AHCYL2,
AHI1, AHSA1, AHSG, AIDA, AIFM1, AIFM1P1, AIMP1, AIP, AIPL1, AIRIM, AJ003147.2, AJ011931.1, AK2, AK3P3, AK3P7, AK6P1, AK9, AKAP1, AKAP10, AKAP11, AKAP12, AKAP13, AKAP14, AKAP17A, AKAP6,
AKAP7, AKAP9, AKIRIN1, AKIRIN2, AKNA, AKNAD1, AKR1A1, AKR1C3, AKT1S1, AKT2, AKT3, AKT3-IT1, AKTIP, AL008582.1, AL008638.1, AL008638.6, AL008718.2, AL008729.2, AL009181.1, AL021393.1, AL021707.6, AL022313.4, AL022315.1, AL022323.3, AL022329.2,
AL022329.3, AL023581.2, AL023584.2, AL023803.2, AL023806.1, AL031281.2, AL031283.3, AL031289.1, AL031600.2, AL031663.3, AL031665.2, AL031714.1, AL031717.1, AL031733.2, AL031963.1, AL033384.2, AL034374.1, AL034397.2, AL035706.1, AL049539.1, AL049552.1, AL049836.2, AL079343.1, AL096799.1, AL109811.2,
AL109930.1, AL109933.1, AL109935.1, AL110115.2, AL110504.1, AL117328.2, AL117332.1, AL117336.1, AL118558.3, AL118558.4, AL121655.1, AL121917.2, AL121989.1, AL132640.3, AL132655.2, AL132857.1, AL133163.2, AL133243.1, AL133243.2, AL133368.2, AL133387.1, AL133445.2, AL133492.1, AL133551.1, AL135790.1,
AL136295.6, AL136322.1, AL136360.2, AL136984.1, AL137009.1, AL137076.1, AL137779.1, AL137784.2, AL137796.1, AL137798.1, AL137802.2, AL138767.2, AL138831.1, AL138895.1, AL138921.2, AL138999.1, AL139002.1, AL139035.1, AL139286.2, AL139287.1, AL139288.1, AL139349.1, AL157392.3, AL157400.3, AL157786.1,
AL157871.2, AL157932.1, AL158147.1, AL158151.3, AL158163.2, AL158211.2, AL160313.2, AL160408.2, AL161668.1, AL161729.1, AL161757.5, AL161937.1, AL161938.1, AL162171.3, AL162430.2, AL353581.1, AL353622.2, AL353771.1, AL353803.2, AL353803.5, AL353804.2, AL354696.1, AL354726.1, AL354813.1, AL354892.1,
AL354892.2, AL354956.1, AL354984.2, AL355075.1, AL355075.3, AL355306.2, AL355310.1, AL355314.1, AL355472.2, AL355526.1, AL355994.3, AL356299.2, AL356488.2, AL356608.1, AL357078.1, AL357500.1, AL358176.4, AL358334.1, AL358790.1, AL358876.2, AL358933.1, AL359237.1, AL359397.1, AL359694.2, AL359697.1,
AL359878.1, AL359921.2, AL359962.1, AL360012.1, AL360091.2, AL360268.2, AL360270.3, AL365181.4, AL365204.2, AL365205.3, AL365205.4, AL365361.1, AL390066.1, AL390778.1, AL390835.1, AL391069.1, AL391095.1, AL391095.3, AL391335.1, AL391422.3, AL391834.1, AL391834.2, AL392046.1, AL392086.1, AL392172.1,
AL442067.1, AL445190.1, AL445490.1, AL449266.1, AL451007.2, AL513122.2, AL513128.1, AL513185.1, AL513211.1, AL513327.1, AL589923.1, AL590068.2, AL590483.2, AL590609.3, AL590666.1, AL590705.1, AL590822.1, AL591721.1, AL591767.1, AL592295.4, AL592301.1, AL596094.1, AL596223.2, AL596247.1, AL603910.1,
AL606468.1, AL627171.1, AL662844.3, AL662844.4, AL672277.1, AL683813.1, AL691403.2, AL713923.1, AL731563.3, AL732292.2, AL807752.5, AL844908.1, AL928654.2, AL928921.1, ALAD, ALAS1, ALDH16A1, ALDH1A2, ALDH1L1, ALDH2, ALDH3A2, ALDH3B1, ALDH5A1, ALDH7A1, ALDOA,
ALG1, ALG10, ALG10B, ALG13, ALG1L10P, ALG1L1P, ALG5, ALG6, ALG8, ALG9, ALKBH3, ALKBH4, ALKBH7, ALKBH8, ALOX12, ALOX5AP, ALOXE3, ALPK1, ALS2, ALX4, ALYREF, AMACR, AMBRA1, AMD1, AMDHD1,
AMFR, AMOT, AMPD1, AMPD2, AMPD3, AMT, AMY2B, AMZ1, AMZ2, ANAPC11, ANAPC15, ANAPC16, ANAPC5, ANAPC7, ANG, ANGEL1, ANGEL2, ANGPT2, ANGPTL1, ANGPTL4, ANK2, ANK2-AS1, ANK3, ANKAR, ANKFY1,
ANKHD1, ANKIB1, ANKLE1, ANKLE2, ANKMY1, ANKRA2, ANKRD1, ANKRD11, ANKRD12, ANKRD13A, ANKRD13C, ANKRD2, ANKRD20A8P, ANKRD22, ANKRD23, ANKRD24, ANKRD26, ANKRD28, ANKRD30B, ANKRD31, ANKRD39, ANKRD40, ANKRD40CL, ANKRD44, ANKRD46,
ANKRD49, ANKRD54, ANKRD55, ANKRD55-AS1, ANKRD62, ANKRD65, ANKRD66, ANO10, ANO6, ANP32A, ANP32B, ANP32BP1, ANPEP, ANTKMT, ANTXR2, ANXA1, ANXA10, ANXA11, ANXA2, ANXA2R-AS1, ANXA4, AOPEP, AP000254.2, AP000347.2, AP000426.1,
AP000553.3, AP000688.3, AP000692.2, AP000753.1, AP000769.2, AP000873.4, AP000944.1, AP001020.1, AP001107.5, AP001160.3, AP001160.4, AP001172.2, AP001267.1, AP001271.1, AP001330.4, AP001372.1, AP001381.1, AP001437.1, AP001469.3, AP001625.1, AP001972.4, AP002340.1, AP002360.2, AP002478.2, AP002761.2,
AP002812.5, AP003064.2, AP003119.3, AP003306.1, AP003392.4, AP003396.3, AP003419.3, AP003476.1, AP003692.1, AP005482.2, AP005482.3, AP006545.2, AP1B1, AP1B1P2, AP1G1, AP1G2, AP1M2, AP1S2, AP2A1, AP2A2, AP2B1, AP2M1, AP2S1, AP3B1, AP3B2,
AP3M2, AP3S1, AP3S1P1, AP3S2, AP4B1, AP4E1, AP4M1, APAF1, APBA1, APBA3, APBB1IP, APBB2, APC, APEH, API5, APLF, APLP2, APOBEC3B, APOBEC3D, APOBEC3F, APOBEC3G, APOC2, APOL5, APOLD1, APOLTP,
APOM, APOO, APP, APPL1, APPL2, APRT, AQP7, AQR, ARAF, ARAP2-AS1, ARAP3, ARCN1, AREL1, ARF1, ARFGAP2, ARFGAP3, ARGLU1, ARHGAP1, ARHGAP17, ARHGAP18, ARHGAP19, ARHGAP21, ARHGAP24, ARHGAP26-AS1, ARHGAP27,
ARHGAP28, ARHGAP29, ARHGAP32, ARHGAP33, ARHGAP4, ARHGAP40, ARHGAP42, ARHGAP45, ARHGAP5, ARHGEF1, ARHGEF10, ARHGEF11, ARHGEF12, ARHGEF15, ARHGEF18, ARHGEF2, ARHGEF28, ARHGEF38, ARHGEF39, ARHGEF6, ARHGEF9, ARID1A, ARID2, ARID3A, ARID4A,
ARID4B, ARID5A, ARID5B, ARIH1, ARIH2OS, ARK2C, ARK2N, ARL1, ARL15, ARL2BP, ARL4D, ARL5C, ARL6IP1, ARL6IP6, ARL8B, ARLNC1, ARMC3, ARMC5, ARMC6, ARMC7, ARMCX1, ARMCX3, ARMH3, ARMH4, ARNT,
ARPC1A, ARPC1B, ARPC2, ARPC3, ARPC5, ARPP19, ARRB2, ARRDC2, ARRDC3-AS1, ARRDC4, ARSA, ARSB, ARSF, ARV1, ASAH1, ASAP1, ASB1, ASB13, ASB14, ASB15, ASB16, ASB16-AS1, ASB5, ASB6, ASCC1,
ASCC2, ASF1A, ASGR1, ASH1L, ASH2L, ASIP, ASNSD1, ASNSP1, ASPH, ASPN, ASPSCR1, ASS1, ASTE1, ASXL1, ASXL2, ATAD2, ATAD2B, ATAD3B, ATAD5, ATE1, ATF1, ATF3, ATF6, ATF6-DT, ATF7-NPFF,
ATF7IP, ATG10, ATG101, ATG12, ATG13, ATG16L1, ATG3, ATG4C, ATG4D, ATG5, ATG7, ATG9B, ATIC, ATL1, ATL2, ATM, ATMINP1, ATOH1, ATOSA, ATOSB, ATOX1, ATP10D, ATP13A1, ATP13A2, ATP13A3,
ATP1A1, ATP1A4, ATP1B1, ATP1B3, ATP2A1, ATP2A2, ATP2A3, ATP2B4, ATP2C1, ATP5F1A, ATP5F1D, ATP5MC2, ATP5MC3, ATP5MF, ATP5MF-PTCD1, ATP5MFP1, ATP5MGP7, ATP5MJ, ATP5MK, ATP5PB, ATP5PD, ATP5PFP4, ATP5PO, ATP6AP1, ATP6V0A1,
ATP6V0A2, ATP6V0D2, ATP6V0E1, ATP6V0E1P4, ATP6V0E2, ATP6V1E1, ATP6V1E2, ATP6V1FP2, ATP6V1G1P4, ATP6V1H, ATP8A1, ATP8B3, ATP8B4, ATP9A, ATP9B, ATPAF1, ATPAF2, ATPSCKMT, ATR, ATRNL1, ATRX, ATXN1, ATXN1L, ATXN2, ATXN2L,
ATXN7, ATXN7L1, ATXN7L3, ATXN7L3B, AURKAIP1, AURKC, AUTS2, AVIL, AXIN1, AXIN2, AZGP1, AZIN1, B2M, B3GALNT2, B3GALT4, B3GAT3, B4GALNT2, B4GALNT3, B4GALT4, B4GAT1, BABAM1, BABAM2, BACE2, BACH2, BAD,
BAG3, BAHCC1, BAK1, BALR6, BANF1, BANP, BAP1, BARHL1, BARHL2, BARX2, BASP1, BATF3, BAX, BAZ1A, BAZ2A, BAZ2B, BAZ2B-AS1, BBC3, BBOX1, BBOX1-AS1, BBS1, BBS4, BBS7, BBS9, BCAM,
BCAN, BCAP29, BCAR3, BCAR4, BCAS1, BCAS4, BCAT2, BCKDHA, BCKDHB, BCKDK, BCL10, BCL11A, BCL11B, BCL2, BCL2L11, BCL2L13, BCL2L14, BCL2L2, BCL2L2-PABPN1, BCL6, BCL6B, BCL9L, BCLAF1, BCO1, BCO2,
BCORL1, BCYRN1, BDNF-AS, BDP1, BEAN1-AS1, BECN1, BEGAIN, BEND7, BEX3, BFAR, BFSP1, BHLHE40-AS1, BHLHE41, BICD1, BICDL1, BICRA, BICRA-AS2, BICRAL, BIK, BIRC3, BIRC5, BIRC6, BISPR, BIVM, BLCAP,
BLM, BLMH, BLNK, BLOC1S4, BLOC1S5, BLOC1S5-TXNDC5, BLOC1S6, BLTP2, BLTP3B, BLTP3B-DT, BLVRB, BMF, BMI1, BMP1, BMP2K, BMP2KL, BMPR1A, BMPR1B, BMPR2, BMS1P4, BMS1P4-AGAP5, BNC2, BNC2-AS1, BNIP2, BNIP3L,
BNIP3P23, BNIP3P40, BNIP5, BNIPL, BORA, BORCS8, BPHL, BPNT1, BPTF, BRAP, BRAT1, BRCA1, BRCA2, BRD10, BRD2, BRD3, BRD8, BRD9P1, BRF1, BRIP1, BRK1, BRPF3, BRWD1, BRWD3, BSCL2,
BSG, BSPH1, BST2, BTBD2, BTBD7, BTBD8, BTF3L4, BTF3P6, BTG3-AS1, BTK, BTN1A1, BTRC, BUB1, BUB1B, BUD31, BUD31P1, BX640515.1, BX649601.1, BYSL, BZW1, BZW1-AS1, BZW2, C10orf113, C10orf55, C10orf62,
C10orf88, C10orf95-AS1, C11orf58, C11orf68, C11orf86, C12orf43, C12orf56, C12orf71, C12orf75, C12orf75-AS1, C12orf76, C14orf93, C16orf95, C17orf100, C17orf114, C17orf58, C17orf67, C17orf75, C19orf12, C19orf44, C19orf47, C1orf105, C1orf141, C1orf159, C1orf162,
C1orf167, C1orf174, C1orf185, C1orf198, C1orf216, C1QB, C1QL3, C1QTNF1, C1QTNF6, C1RL, C2, C2-AS1, C20orf173, C20orf202, C20orf203, C20orf96, C21orf58, C2CD5, C2orf15, C2orf42, C2orf92, C3orf18, C3orf86P, C4orf36, C4orf51,
C5AR1, C5orf22, C5orf34, C5orf47, C5orf52, C6orf118, C6orf132, C6orf52, C6orf89, C7, C8B, C8orf34-AS1, C8orf76, C9, C9orf40, C9orf72, C9orf78, CA10, CA11, CA5A, CA5B, CAB39, CABP1, CABYR, CACHD1,
CACNA1A, CACNA1B-AS2, CACNA1E, CACNA1F, CACNA2D4, CACNB1, CACNB2, CACTIN, CAD, CADM1, CADM1-AS1, CADPS, CADPS2, CALCB, CALCOCO1, CALCOCO2, CALD1, CALM1, CALM2, CALM3, CALML4, CALR, CALR3, CAMK2A, CAMK2D,
CAMK2G, CAMKK2, CAMLG, CAMSAP1, CAMSAP3, CAMTA1, CAND1, CANT1, CANX, CAP1, CAPG, CAPN12, CAPN7, CAPN8, CAPNS1, CAPRIN1, CAPS2, CAPZA1P3, CARD10, CARD11-AS1, CARD19, CARD8, CARHSP1, CARM1, CARMIL3,
CARNS1, CASC3, CASK, CASKIN1, CASKIN2, CASP6, CASP8, CASP8AP2, CASP9, CAST, CAT, CATIP, CATSPER1, CATSPER2, CATSPER2P1, CATSPER2P2, CATSPERB, CATSPERE, CATSPERG, CATSPERZ, CAVIN1, CBFA2T2, CBFB, CBLC, CBLN2,
CBR1, CBR3-AS1, CBR4, CBX1, CBX3, CBX4, CBX5, CBY3, CC2D2A, CC2D2B, CCAR1, CCAR2, CCDC102B, CCDC110, CCDC112, CCDC12, CCDC124, CCDC127, CCDC13, CCDC137, CCDC138, CCDC142, CCDC144NL, CCDC146, CCDC149,
CCDC158, CCDC159, CCDC162P, CCDC163, CCDC175, CCDC18, CCDC191, CCDC196, CCDC22, CCDC25, CCDC27, CCDC28A, CCDC3, CCDC33, CCDC34, CCDC38, CCDC40, CCDC47, CCDC51, CCDC57, CCDC63, CCDC66, CCDC68, CCDC69, CCDC7,
CCDC73, CCDC74A, CCDC74B, CCDC74BP1, CCDC80, CCDC81, CCDC82, CCDC83, CCDC86, CCDC88A, CCDC88B, CCDC88C, CCDC9, CCDC90B, CCDC91, CCDC9B, CCL16, CCL20, CCL21, CCL27, CCM2, CCN2, CCNA2, CCNB1, CCNB1IP1,
CCNB2, CCNB3, CCNC, CCND1, CCND2, CCND2-AS1, CCND3, CCNDBP1, CCNE1, CCNE2, CCNF, CCNG1, CCNG2, CCNH, CCNI, CCNJ, CCNJL, CCNL1, CCNP, CCNT1, CCNT2, CCNY, CCNYL1, CCP110, CCPG1,
CCR10, CCR4, CCSAP, CCSER2, CCT3, CCT4, CCT5, CCT6A, CCT6B, CCT6P2, CCT6P3, CCT7P1, CCT8, CCT8L1P, CD109, CD14, CD160, CD164, CD180, CD1A, CD200, CD200R1, CD22, CD300LD-AS1, CD300LF,
CD300LG, CD36, CD4, CD46, CD46P1, CD52, CD53, CD58, CD63, CD68, CD70, CD82, CD83, CD83P1, CDA, CDC123, CDC14A, CDC14B, CDC16, CDC23, CDC25C, CDC26, CDC34, CDC37, CDC42BPA,
CDC42BPB, CDC42EP1, CDC42SE1, CDC42SE2, CDC50B, CDC6, CDC73, CDCA2, CDCA3, CDCA4P3, CDCA7, CDCA7L, CDH1, CDH12, CDH13-AS2, CDH17, CDH18, CDH2, CDH22, CDH5, CDH7, CDHR3, CDHR4, CDK1, CDK11A,
CDK11B, CDK12, CDK13, CDK14, CDK15, CDK17, CDK2AP1, CDK4, CDK5RAP1, CDK5RAP2, CDK5RAP3, CDK6, CDK6-AS1, CDKL1, CDKL3, CDKL4, CDKN1B, CDKN2A, CDKN2AIP, CDKN2C, CDKN3, CDNF, CDON, CDT1, CEACAM1,
CEACAM16-AS1, CEACAM18, CEACAM19, CEACAMP7, CEBPA, CEBPA-DT, CEBPD, CEBPG, CEBPZ, CEBPZOS, CECR2, CELA2A, CELA2B, CELA3A, CELF1, CELF2-AS1, CELF4, CELF5, CELP, CEMIP2, CENATAC, CENPA, CENPB, CENPC, CENPI,
CENPK, CENPM, CENPN, CENPP, CENPS, CENPS-CORT, CENPT, CENPU, CEP112, CEP128, CEP131, CEP162, CEP164, CEP164P1, CEP170, CEP290, CEP295, CEP350, CEP72, CEP76, CEP78, CEP83, CEP85L, CEP89, CEP95,
CEPT1, CERCAM, CERS2, CERS4, CERS5, CETN3, CETN3-AS1, CFAP251, CFAP300, CFAP44, CFAP52, CFAP57, CFAP58, CFAP61, CFAP73, CFAP92, CFAP96, CFAP97D1, CFDP1, CFL1, CFL1P1, CFL2, CFLAR, CFLAR-AS1, CFTR,
CGB1, CGN, CGNL1, CHAD, CHAF1A, CHAF1B, CHCHD3, CHCHD6, CHCT1, CHD1, CHD2, CHD3, CHD6, CHD8, CHD9, CHERP, CHFR, CHI3L1, CHI3L2, CHIC2, CHID1, CHIT1, CHL1, CHLSN, CHMP3,
CHMP4A, CHMP4B, CHMP6, CHN1, CHN2, CHRAC1, CHRDL2, CHRM3-AS2, CHRM4, CHRM5, CHRNA3, CHRNA5, CHRNB1, CHST10, CHSY1, CHUK, CIAO2A, CIBAR1, CIC, CIDEB, CIDEC, CILK1, CIMAP1D, CIMAP3, CIMIP7,
CIPC, CIR1P1, CIRBP, CIRSR, CISD1, CISD2, CISD3, CIT, CITED1, CITED2, CITED4, CIZ1, CKAP2, CKAP5, CKLF, CKS1B, CLASP1, CLASP2, CLASRP, CLBA1, CLCC1, CLCF1, CLCN4, CLDN1, CLDN11,
CLDN14, CLDN16, CLDN2, CLDN22, CLDN7, CLEC12A-AS1, CLEC16A, CLEC4D, CLEC6A, CLIC1, CLIP1, CLIP2, CLIP3, CLIP4, CLK2, CLK3, CLK4, CLLU1, CLMAT3, CLMB, CLMP, CLN3, CLN5, CLN6, CLP1,
CLPB, CLPP, CLPS, CLPSL2, CLPTM1, CLPTM1L, CLPX, CLSPN, CLSTN1, CLSTN2, CLSTN3, CLTC, CLTCL1, CLUL1, CLYBL, CMAS, CMBL, CMC1, CMC2, CMPK1P2, CMTM3, CMTM6, CMYA5, CNBD2, CNEP1R1,
CNIH4, CNKSR3, CNN1, CNN2, CNNM3, CNOT1, CNOT10, CNOT11, CNOT2, CNOT6, CNOT8, CNPY2, CNPY4, CNTD1, CNTNAP1, CNTNAP2, CNTRL, COA1, COA3, COA8, COASY, COBL, COCH, COG1, COG2,
COG3, COG4, COG7, COG8, COL17A1, COL19A1, COL1A1, COL2A1, COL6A4P1, COL6A5, COL8A2, COL9A1, COL9A2, COLEC11, COLGALT1, COLGALT2, COMMD2, COMMD3, COMMD3-BMI1, COMMD4, COMMD5, COMMD6, COMMD6P1, COMT, COMTD1,
COP1, COPA, COPB2, COPS2, COPS3, COPS4, COPS5, COPS6, COPS7A, COPS7B, COQ10A, COQ2, COQ3, COQ6, COQ7, CORIN-AS1, CORO1B, CORO1C, CORO7-PAM16, COX16, COX20, COX4I1, COX4I2, COX6A1, COX6B1,
COX7A1, COX7A2L, COX7BP4, COX7C, COX8A, CP, CPA3, CPAMD8, CPAP, CPB2, CPB2-AS1, CPD, CPE, CPEB3, CPEB4, CPED1, CPLANE1, CPM, CPNE1, CPNE2, CPNE3, CPNE7, CPNE8, CPNE9, CPOX,
CPQ, CPS1, CPSF1, CPSF1P2, CPSF2, CPSF6, CPSF7, CPT1B, CPT1C, CPT2, CR1L, CRACD, CRAMP1, CRB1, CRCP, CREB1, CREB3L3, CREB3L4, CREB5, CREBBP, CREBL2, CRELD1, CRELD2, CREM, CRHBP,
CRIPTO, CRIPTO3, CRISPLD2, CRK, CRLF3, CROCC, CROCCP2, CROCCP3, CRTAM, CRTAP, CRTC1, CRTC2, CRTC3, CRX, CRY2, CRYBG1, CRYGC, CRYGS, CRYZL1, CRYZL2P-SEC16B, CS, CSAG4, CSDE1, CSF2RA, CSF3R,
CSGALNACT1, CSGALNACT1-AS1, CSMD1, CSNK1A1, CSNK1A1L, CSNK1D, CSNK1G3, CSPP1, CSRNP2, CSRNP3, CSRP1, CST6, CSTL1, CT45A10, CT45A11P, CTB-1I21.1, CTBP2, CTC1, CTCF, CTDNEP1, CTDSP1, CTDSPL, CTH, CTIF, CTNNA1,
CTNNA1-AS1, CTNNB1, CTNNBIP1, CTNNBIP1-AS1, CTNND1, CTPS1, CTPS2, CTRB1, CTRC, CTSA, CTSB, CTSC, CTSH, CTSS, CTSV, CTTN, CTTNBP2, CTTNBP2NL, CTU1, CTXND1, CUEDC1, CUEDC2, CUL3, CUL4B, CUL5,
CUL7, CUTALP, CUX1, CUX2, CWC25, CWC27, CXCL12, CXCR4, CXCR5, CXorf66, CXXC1P1, CXXC5, CYB5D2, CYB5R1, CYB5R3, CYB5R5, CYBC1, CYCSP2, CYCSP52, CYFIP2, CYGB, CYMP, CYP11A1, CYP17A1, CYP1B1-AS1,
CYP20A1, CYP24A1, CYP2B6, CYP2D6, CYP2F1, CYP2G1P, CYP39A1, CYP3A43, CYP4Z1, CYP7A1, CYRIB, CYSTM1, CYTH1, CYTH2, CYTOR, DAAM1, DAAM2, DAB2, DACH1, DACH2, DACT2, DAGLB, DAO, DAP3, DARS1-AS1,
DARS2, DAZAP1, DAZAP2, DBF4, DBF4B, DBNDD1, DBP, DBX2, DCAF1, DCAF10, DCAF17, DCAF6, DCAF7, DCAF8, DCAF8-DT, DCBLD2, DCDC1, DCDC2, DCLK1, DCLRE1C, DCN, DCP1A, DCP1B, DCP2, DCPH1,
DCPS, DCST2, DCTN6, DCUN1D2, DCUN1D3, DCUN1D5, DDB1, DDB2, DDHD1, DDHD2, DDI2, DDIT3, DDIT4, DDR2, DDX1, DDX10, DDX17, DDX18, DDX19B, DDX23, DDX24, DDX25, DDX27, DDX28, DDX39B,
DDX3P2, DDX3X, DDX42, DDX43, DDX47, DDX5, DDX52, DDX54, DDX55, DDX56, DDX59, DDX60, DECR1, DEF8, DEFB130C, DEFB130D, DEFB133, DEFB136, DEK, DELEC1, DEMA1, DENND10, DENND1A, DENND1B, DENND1C,
DENND2B, DENND2C, DENND3, DENND4A, DENND4B, DENND4C, DENND5A, DENND6A-DT, DENR, DEPDC5, DEPDC7, DEPP1, DERL2, DESI1, DGAT2, DGAT2L6, DGCR10, DGCR2, DGKA, DGKD, DGKE, DGKI, DGKZ, DGLUCY, DHDDS,
DHODH, DHPS, DHRS1, DHRS11, DHRS13, DHRS3, DHRS4-AS1, DHRS4L2, DHRS9, DHTKD1, DHX16, DHX29, DHX30, DHX32, DHX33, DHX36, DHX57, DHX8, DHX9, DIABLO, DIAPH1, DICER1, DIMT1, DIO2, DIP2A,
DIP2C, DIPK1A, DIS3L, DISP3, DIXDC1, DKC1, DKKL1, DLD, DLEU2, DLEU7-AS1, DLG1, DLG2, DLG3, DLG3-AS1, DLG5, DLGAP1, DLGAP2, DLGAP4, DLGAP5, DLK2, DLST, DMAC2L, DMAP1, DMD, DMGDH,
DMKN, DMP1-AS1, DMPK, DMRTB1, DMRTC2, DMTF1, DMWD, DMXL1, DMXL2, DNA2, DNAAF2, DNAAF3, DNAAF5, DNAAF9, DNAH10, DNAH11, DNAH12, DNAH14, DNAH3, DNAH7, DNAI2, DNAI7, DNAJA4, DNAJB12, DNAJB6,
DNAJB9, DNAJC10, DNAJC11, DNAJC12, DNAJC16, DNAJC17, DNAJC18, DNAJC2, DNAJC21, DNAJC24, DNAJC27-AS1, DNAJC28, DNAJC4, DNAJC5G, DNAJC6, DNAJC7, DNASE1, DNASE1L1, DNASE1L3, DNASE2, DNM1, DNM1L, DNM2, DNMT1, DNMT3A,
DNPH1, DNTTIP1, DNTTIP2, DOC2A, DOCK4, DOCK5, DOCK6, DOCK7, DOCK8-AS1, DOK1, DOK2, DOLK, DONSON, DOP1A, DOT1L, DPAGT1, DPCD, DPF1, DPF3, DPH1, DPH6, DPH6-DT, DPH7, DPM2, DPM3,
DPP3, DPP8, DPP9, DPPA3, DPPA4, DPRXP4, DPY19L3, DPYSL2, DPYSL3, DQX1, DR1, DRAM1, DRAM2, DRAP1, DRC1, DRC12, DRC7, DRC9, DRD3, DRG2, DROSHA, DSCR8, DSE, DSEL-AS1, DSP,
DSP-AS1, DST, DSTN, DSTNP2, DSTYK, DTD1, DTHD1, DTL, DTNA, DTNB, DTNBP1, DTWD1, DTX2, DTX3, DUS1L, DUS2, DUSP10, DUSP11, DUSP16, DUSP3, DUX4L28, DUX4L32, DUX4L45, DYDC2, DYM,
DYNC1I2, DYNC1LI2, DYNC2I1, DYNLT2B, DYRK1A, DYRK4, DYTN, DZANK1, DZIP1L, DZIP3, E2F2, E2F6, E2F7, E2F8, EAPP, EBF1, EBF2, EBI3, EBP, ECD, ECE1, ECE2, ECH1, ECHDC1, ECHDC2,
ECI1, ECM1, ECM2, ECSIT, ECT2, EDAR, EDARADD, EDC4, EDEM1, EDN1, EDRF1, EDRF1-AS1, EEF1A1, EEF1A1P19, EEF1A1P24, EEF1A1P3, EEF1AKMT2, EEF1B2P2, EEF1B2P7, EEF1GP5, EEF2, EEF2K, EEIG2, EEPD1, EFCAB11,
EFCAB5, EFCAB8, EFEMP1, EFHC1, EFHD1, EFL1, EFNA5, EFR3B, EFTUD2, EGFL6, EGFL8, EGLN3, EGR2, EHBP1, EHD2, EHF, EHMT1, EHMT2, EID2B, EIF1AD, EIF1B, EIF1P4, EIF2AK4, EIF2B1, EIF2B3,
EIF2B4, EIF2B5, EIF2D, EIF2S1, EIF2S2, EIF2S3, EIF3B, EIF3D, EIF3E, EIF3F, EIF3G, EIF3H, EIF3J, EIF3K, EIF3L, EIF4E, EIF4EBP3, EIF4ENIF1, EIF4G1, EIF4G3, EIF4H, EIF5B, ELAC1, ELAC2, ELAPOR1,
ELAVL2, ELF1, ELF2, ELK3, ELK4, ELL, ELL3, ELMO1, ELMO2, ELMO2P1, ELMOD3, ELN-AS1, ELOC, ELOCP24, ELOVL2, ELOVL2-AS1, ELOVL5, ELOVL6, ELP1, ELP2, ELP3, ELP5, EMC1, EMC3, EMC4,
EMC8, EMC9, EMCN, EML2, EML4, EML5, EMP1, EMP3, EMSY, EMX2, EMX2OS, EN1, ENAH, ENC1, ENDOG, ENG, ENKD1, ENKUR, ENO1, ENO1P3, ENO2, ENOSF1, ENOX2, ENPP2, ENPP7P14,
ENSG00000004866, ENSG00000063587, ENSG00000064489, ENSG00000100101, ENSG00000103200, ENSG00000105793, ENSG00000105988, ENSG00000108442, ENSG00000111671, ENSG00000111780, ENSG00000111850, ENSG00000112541, ENSG00000116957, ENSG00000124224, ENSG00000124593, ENSG00000130703, ENSG00000132204, ENSG00000132832, ENSG00000133961, ENSG00000139323, ENSG00000141858, ENSG00000144455, ENSG00000145979, ENSG00000146147, ENSG00000150526,
ENSG00000151327, ENSG00000154874, ENSG00000156273, ENSG00000157021, ENSG00000158169, ENSG00000159216, ENSG00000159247, ENSG00000163156, ENSG00000164616, ENSG00000166272, ENSG00000168852, ENSG00000169084, ENSG00000169093, ENSG00000171570, ENSG00000171714, ENSG00000172799, ENSG00000173366, ENSG00000174028, ENSG00000175730, ENSG00000176043, ENSG00000176124, ENSG00000176268, ENSG00000176654, ENSG00000176857, ENSG00000176933,
ENSG00000177337, ENSG00000177418, ENSG00000177738, ENSG00000178503, ENSG00000178734, ENSG00000179031, ENSG00000179038, ENSG00000179082, ENSG00000179141, ENSG00000180221, ENSG00000181135, ENSG00000181222, ENSG00000181355, ENSG00000182351, ENSG00000182621, ENSG00000183674, ENSG00000183688, ENSG00000184068, ENSG00000186184, ENSG00000186854, ENSG00000187103, ENSG00000188002, ENSG00000188223, ENSG00000189002, ENSG00000196205,
ENSG00000196295, ENSG00000196390, ENSG00000197099, ENSG00000197182, ENSG00000197376, ENSG00000197582, ENSG00000197815, ENSG00000197912, ENSG00000198211, ENSG00000198948, ENSG00000199218, ENSG00000199880, ENSG00000200084, ENSG00000200385, ENSG00000200832, ENSG00000201510, ENSG00000201827, ENSG00000203362, ENSG00000203498, ENSG00000203647, ENSG00000203706, ENSG00000204055, ENSG00000204188, ENSG00000204352, ENSG00000204709,
ENSG00000205433, ENSG00000205464, ENSG00000205622, ENSG00000205955, ENSG00000206120, ENSG00000206828, ENSG00000212541, ENSG00000212743, ENSG00000212978, ENSG00000213032, ENSG00000213045, ENSG00000213061, ENSG00000213069, ENSG00000213087, ENSG00000213117, ENSG00000213133, ENSG00000213160, ENSG00000213212, ENSG00000213228, ENSG00000213449, ENSG00000213549, ENSG00000213574, ENSG00000213592, ENSG00000213608, ENSG00000213711
